Disease: C syndrome
Species: Danio rerio
Database: Alliance of Genome Resources disease annotations
Description: A syndrome characterized by trigonocephaly, psychomotor retardation, hypotonia, variable cardiac defects, redundant skin, and dysmorphic facial features that has material basis in heterozygous mutation in the CD96 gene on chromosome 3q13.1-q13.2.
Identifier: DOID:0111581
Synonyms: Opitz C trigonocephaly; Opitz trigonocephaly C syndrome; Opitz trigonocephaly syndrome; OTCS; trigonocephaly C syndrome; trigonocephaly syndrome
Parent terms: is a autosomal dominant disease; is a intellectual disability; is a syndrome; is a craniosynostosis; is a skin disease; is a Facies; is a Psychomotor Disorders
Evidence codes: IEA electronic annotation

Associated genes (1):
- si:ch1073-15f19.2 (si:ch1073-15f19.2): implicated via orthology, IEA based on CD96 (Hsa)
